Factor: KHSRP (KH-type splicing regulatory protein)
Species: Homo sapiens
Database: ChIP-Atlas target genes
Method: ChIP-seq peaks within 1 kb of the transcription start site, averaged over public experiments; at most 1,000 genes are listed

Genes ranked by mean peak score (952):
NUP214, HAUS5, RBM42, AP2B1, HES4, VPS37B, UBE2H, HECA, CWC25, JOSD2, GARIN5A, EMC10, NOC4L, DDX51, FANCD2, APTX, TBL3, SSNA1, ANAPC2, NUP153, LOXL3, DOK1, PDE4A, MVK, PAK1,
NUDT18, MRPL55, CCDC86, RAB11B, TMEM259, RBM23, RRM1, DHDDS, OXSR1, PGAP2, RFX1, OGDH, PEF1, KPTN, MTURN, TSLIG2, TRMT44, ACOX3, TTC1, MAGOH, ZBTB21, WHR1, DXO, PPIL4, ZBTB37,
NDC80, METTL4, RPS6KB2, FAM149B1, ECD, MRM3, GLOD4, RBM18, MRRF, CTDP1, ZNF335, SIRT4, CDK11B, RLF, RBKS, BABAM2, CREB3L2, OXNAD1, DPH3, WDR74, BDP1, BRAF, RAD23A, METTL25B, ISG20L2,
IPO11, ATP9B, RPL9, LIAS, ELL2, TRIAP1, CCDC124, ZNF593, C1orf232, C1orf74, MAGOHB, RPLP2, RNPS1, FDXACB1, CFAP68, SPATC1L, ING4, AIG1, CMTR1, MED20, BYSL, SSU72, AMN1, SPTLC1, THADA,
KIF15, KIAA1143, SIVA1, MAN2A2, RNF139, AASDH, SLC25A36, ELOVL5, POLR1H, DNAJB4, CDC5L, MRPL4, AHCYL1, ZNF165, HOMER1, GTF2H3, EIF2B1, POMZP3, PPP2R3B, MOB1B, MRPL2, KLC4, MTHFSD, KICS2, ZNF200,
GPAM, C21orf58, C1D, CCDC59, ATG5, POT1, SPAG4, CLCN3, SF3B5, HDAC6, FBXW7, SLC35E1, NFX1, LARS1, UBR4, DUS2, DDX28, CDADC1, AP1G1, PSMD3, NDUFB2, ELP1, ABITRAM, KLK8, TNFAIP1,
IFT20, AP5S1, ZNF426, FAM53C, CDK11A, CDC25C, NOP9, DHRS1, RPS8, ADPGK, RANBP2, STXBP3, TSTD2, SKIC2, NELFE, NCBP1, ATXN1L, LDAH, RPS29, FEM1A, WFDC3, MARCHF2, DNTTIP1, DDX49, COPE,
ACAD9, MFN2, COQ7, VILL, ZFPL1, CDCA5, TFPT, PRPF31, USP36, TRA2A, ZFAND2A, TMUB2, TRMT61B, ZNF268, ARG2, PRMT3, ZNF561, MAP3K7, NUP42, GAN, MLF1, NSUN4, ZDHHC7, NFE2, WDR4,
CACYBP, LANCL2, QTRT2, CCDC191, TRMT2A, RANBP1, TMEM208, FBXL9P, GHITM, ATAD3A, UFSP2, TYK2, TSPAN31, RMDN3, MAPKAPK5, PPIL2, CFAP410, RPP14, HTD2, CYCS, EDF1, BRD2, DHX36, ZNF721, PPWD1,
PIGG, CENPK, LRRC57, HAUS2, PSTK, ZNF181, TIPRL, OPA3, AOPEP, C12orf57, SPHK2, RPL18, SERP1, EIF2A, ZGRF1, TFCP2, LARP7, EMD, CNTROB, ZNG1B, ATAD3B, CHMP4B, PAK1IP1, C6orf52, TTC16,
PTRH1, SLC35B1, ZC3H4, NUP155, ABT1, ATP1B3, TM9SF4, ILRUN, WDR53, FBXO45, TRIP6, PGBD4, EMC7, XAB2, IL1R1, FAHD2A, SRPRA, PINX1, RNF166, CTU2, COPS8, AKIRIN1, BCAS2, CENPW, MXI1,
UFD1, CDC45, TCF3, UQCC4, SIRT2, NFKBIB, SPSB3, PRC1, CDC14B, ZNF263, B3GAT3, PLEKHH3, DHX40, ZC3H3, DDX19A, ANKRD13C, HNRNPL, TMEM183A, PPIG, TUBGCP6, RPA2, ORMDL3, GPR153, ZNF143, ESYT2,
TRIM28, RRP1, MZF1, FAM76A, RPIA, FAM76B, CEP57, RALGAPA1, STEEP1, CCNI, STK38L, VPS37A, TRMT5, SLC38A6, CNOT7, RNF44, BNIP3L, ABCF2, STX4, TRMO, RAD18, EFCAB14, MIB2, ZNF543, METTL1,
ICE1, EEF1AKMT3, WSB1, ADAT1, NDUFV1, GYPB, NHP2, BTBD9, PWP1, COX18, SAP30BP, RECQL5, KMT5C, C12orf43, RFC3, GTPBP10, PSME3, TAF11, SWI5, IBA57, GOLGA2, NELFA, FBXO34, MMUT, CENPQ,
TPR, ODR4, NRBF2, ZNG1F, ZNG1E, ZNG1C, USP16, ZNF184, SRSF11, LRRC40, HINT3, UBE4A, PEX11G, TAF4B, RPRD1A, LENG8, ZNF266, RBM3, SNRPC, ADNP2, IFT172, CHLSN, MYL5, ATP5ME, FAM131A,
ZSCAN5A, ZNF576, UBQLN1, IRGQ, CLPB, PRPF6, FASTKD4, NUP133, POLR1F, NOLC1, NCBP2AS2, NCBP2, BRMS1, SLC35A4, APBB3, GALK2, WDR75, USP9X, TBC1D22A, CENPE, TBCCD1, GBA1, DNAJB11, TUFM, SH2B1,
PRKRIP1, PARD6A, ACD, SPRYD4, ID1, WARS2, SULT2B1, ZNF501, ZCCHC24, GUK1, GYPE, EIF3H, PEX10, SUPV3L1, SMCHD1, NUFIP1, GPALPP1, GP1BB, SLC25A37, PDHA1, ANAPC10, ABCE1, RUNX1T1, LUC7L2, FMC1-LUC7L2,
FMC1, UBAP2, EMC4, SLC25A3, SLC71A2, SLFN14, NAT10, YJU2, WASHC5, NSMCE2, ZBED8L, THOC1, ZNF451, NAF1, FDXR, DUS3L, SCYL3, COMMD1, CCT4, MSH4, ZNF460, RNASEH1, FKBP8, YTHDC2, PHF19,
MIA3, DDX10, MRPS17, SELENOK, ZZEF1, CYB5D2, CHMP1B, ZNF180, TAP1, PSMB9, DNAJB12, ZNF77, SETD3, SENP2, CCNK, BLOC1S5, METTL13, FBXL18, CCNA2, FAM156B, FAM156A, CSTF2T, MYL6, PMVK, MMGT1,
AIRIM, PUM3, CHMP4A, ZNF687, PDE7A, RTF2, BRCA1, TEAD1, MDN1, ERMAP, POLB, PAXBP1, POLR2K, MECR, TP53BP1, CSNK1G2, CENPN, THAP7, SLC9B1, RPUSD2, PAF1, CFAP263, SEC24C, MED30, GPSM3,
JARID2, ADCK5, ZNF805, PRAME, OSBP, LAMTOR5, UMPS, YJU2B, ZNF614, MTFR2, HIRIP3, SRGN, AP1M1, FABP6, PPOX, ATG7, ZNF394, TIMM13, NBR1, FBXL19, SLC25A53, RNF7, C3orf86P, NRDC, TSSC4,
ZNRD2, NXF1, BAG6, FAHD2B, ZNF76, VWA7, H4C8, ADAR, FDPS, ZC3H18, RPL23, LSM2, ZNF140, TRUB2, COQ4, MAP2K1, CMIP, CMSS1, DNAJC30, BUD23, ATP5MC1, TRAF4, PAFAH2, RANBP6, RAB5B,
NRAS, ERCC5, SPINK4, JOSD1, ATP5F1B, UBAP1, TOMM40, KAT5, BTN2A2, VCPKMT, KCNAB2, PRRT1, PPT2, POLDIP3, POLA1, SF3A3, PRRC2A, NARS1, CREM, UBE2S, PHF7, FAU, BAP1, SLC25A16, ANKHD1-EIF4EBP3,
ANKHD1, P2RX6, GPR108, SAMTOR, TOMM6, SUPT6H, SDF2, LAP3, MED24, FBXW2, DDX18, ING3, XPNPEP3, ST13, PXMP4, XRCC2, TIMM10B, ARFIP2, CCNT1, ZNF510, TMEM198, ENDOV, CHPF, STX18, SESN1,
DRC8, CEP57L1, CLASP2, TBC1D25, SSBP1, RNMT, POLG2, MIMS1, SAMD4A, HPS5, GTF2H1, YTHDC1, GNB2, SLC25A33, EXOSC9, BOD1, ECE1, SP2, SNAPC5, EXO1, TRAPPC9, PPP5D1P, CALM3, PI16, NME1-NME2,
NME1, MTBP, MRPL13, SRRD, HPS4, CCNH, ELP5, DCAF1, CTDNEP1, ZNF133, ZFYVE27, GABPB2, RAB5A, EFHB, SPATA7, STARD3NL, LYL1, TOP2B, DLD, PNPLA8, INTS7, DTL, ZNF628, CHCHD2, ZSWIM7,
USP17L5, USP17L30, USP17L29, USP17L28, USP17L27, USP17L26, USP17L25, USP17L24, TTC19, SUPT7L, SLC4A1AP, LRRC8A, KYAT1, GMPPB, TPT1, UBE2I, TMBIM1, H3C15, H3C14, ZNF562, SLC35F5, RFC1, S100A8, H2BC12, H2AC12,
CRKL, TBX19, BET1, DYNLT2, ERMARD, PRKCI, KIFC1, FRAT1, CALM2, SLC35E2A, ZNF547, ZNF182, TRAPPC2B, STX5, SPACA5, MST1, NCAPH2, LOC100421372, LMF2, HSPA14, CDNF, TRNT1, GTF2IRD2, VASP, TTI2,
GYPA, GAGE2C, GAGE2B, GAGE2A, PSMB8, CASS4, H2BC15, H2AC15, AKR1C2, ZCCHC17, SNRNP40, TCTN3, PNPLA4, LOC390877, GTF2F1, TBX1, PNO1, ZNF304, RBSN, PLAA, IFT74, MTIF2, TMEM147, PURB, MLH1,
EPM2AIP1, EIF1, POLR3E, ZNF2, TAF10, HNRNPA3, RNF187, TMEM9B, GAPDHS, FOSB, TPD52L2, KLHL7, VCP, RARA, MLF2, KLHL12, DYNLT4, S100Z, BTBD19, ABCA8, RPL24, PISD, MORF4L2, TCP11L2, SPTY2D1,
KIAA1586, HARS2, HARS1, RPS26, PRPF4, DNAH14, CDC26, ZNF26, S1PR2, PCNX3, MAP3K11, CFAP20, GTPBP3, PLSCR2, PDCD7, LCLAT1, ERLIN2, AURKAIP1, UBB, VAMP7, HERC1, CSTF1, AURKA, POLR2J3, MPV17L2,
GCC1, C9orf72, ANP32E, SPACA9, AK8, PHF5A, PABPN1, ACO2, MVB12A, LZTR1, PABIR3, VPS4B, TSPOAP1, NDUFA2, IK, BRD7, ZNF891, ZNF10, TPP1, ERAL1, MRPL21, MR1, IGHMBP2, ZNF23, RHEB,
CDIPT, B2M, ALKBH7, ZNF444, IFT56, PACRGL, KATNIP, GTF3C1, PTMS, HMGCS1, EFTUD2, DNAAF19, ALS2, PNPLA6, OR52A1, SLC71A3P, ICE2, CGB1, GP6, POFUT4, SMAP2, RIOK2, MRPL40, LAPTM4A, HIRA,
H4C11, CCDC174, SCN1A, RAB8A, ZNF473, VRK3, PRMT9, GLYCTK, TBC1D32, PSMB2, FBXW9, ARFGEF2, ZNF668, ZNF646, SCFD2, FAF1, PPP2R5B, IFT52, CD2BP2, NRL, MOV10, DCAF11, ATP6V1E1, ADPRS, UQCRQ,
NUP205, KLHL18, KIF9, GDF9, CWC22, CDC37, C11orf65, SLC39A3, RSPH14, RPL6, PTPN11, ENSA, NOL10, MATCAP1, SNRPE, ZNF487, SDF2L1, DENND4B, CLTCL1, BTN2A1, BCL2L2-PABPN1, BCL2L2, MRPL28, LRP2BP, ANKRD37,
MUL1, TTC39A, RPL31, RIF1, PRRC2C, CNOT1, USP48, MOSPD3, DYNC2I2, ZSWIM1, WDR18, TRMT10A, MTTP, TNKS, KLHL20, SLC30A9, SLC27A4, TMEM222, SH3BGR, MVD, NFKBIL1, ATP6V1G2, STX12, CHMP7, GTF2B,
PRR3, HLA-DRA, H4C3, ANAPC15, ALKBH2, ATXN7L2, RAI14, PRMT1, PITHD1, STAT6, PPP1R12B, CALCOCO1, DNAJB14, AAAS, TXN2, HDGFL2, C5orf15, GRWD1, BCAP29, NEU1, C19orf53, NDUFS7, TSLIG1, RFC4, RBBP4,
TMEM128, LTV1, ISG15, BTN3A1, ZSCAN21, BTN3A2, RNPEP, ZNF300, RTL10, GNB1L, ISG20, BLVRB, UBE2B, PPP6R3, CDKL3, BABAM1, SH3BP5L, CCRL2, STAT3, SARAF, RABEP2, RPL5, LRCH4, FBXO24, CHAF1A,
NASP, NOS2
